# Megacolon

Organism: Homo sapiens
Source: Harmonizome dataset DISEASES Curated Gene-Disease Association Evidence Scores 2025
Set type: disease
Association: gene-disease associations by integrating evidence from manual literature curation
Measurement: association by literature curation

A colonic disease that is characterized by an abnormal dilation of the colon. (Human Disease Ontology, DOID_11372)

Genes (14):
- SEMA3D (semaphorin 3D)
- SEMA3C (semaphorin 3C)
- NRG1 (neuregulin 1)
- NRG3 (neuregulin 3)
- EDN3 (endothelin 3)
- L1CAM (L1 cell adhesion molecule)
- ZEB2 (zinc finger E-box binding homeobox 2)
- NRTN (neurturin)
- SOX10 (SRY-box transcription factor 10)
- GDNF (glial cell derived neurotrophic factor)
- RET (ret proto-oncogene)
- ECE1 (endothelin converting enzyme 1)
- EDNRB (endothelin receptor type B)
- KIFBP (kinesin family binding protein)
